# muscle cell of abdominal 5 ventral oblique muscle 3

Organism: Drosophila melanogaster
Source: FlyBase phenotype annotations (phenotypic class, or the anatomical structure affected)

Any muscle cell (FBbt:00005074) that is part of some abdominal 5 ventral oblique muscle 3 (FBbt:00058648).

Genes whose perturbation gives this phenotype (1):
- insc (inscuteable): insc<3> PMID:7615665

Identifier: FBbt:00000839
Synonyms: A5 VO3 cell
Parent terms: is a muscle cell of A1-7 ventral oblique muscle 3; is a abdominal 5 ventral oblique muscle cell; part of abdominal 5 ventral oblique muscle 3
